# positive regulation of cell-cell adhesion mediated by integrin

Organism: Macaca mulatta
Source: Gene Ontology annotations
Aspect: biological process
Evidence codes: IEA electronic annotation

Any process that activates or increases the frequency, rate, or extent of cell-cell adhesion mediated by integrin.

Genes annotated directly: involved in, IEA (6):
- CCL5 (C-C motif chemokine ligand 5)
- CD3E (CD3 epsilon subunit of T-cell receptor complex)
- CXCL13 (C-X-C motif chemokine ligand 13)
- PIEZO1 (piezo type mechanosensitive ion channel component 1)
- PODXL (podocalyxin like)
- SKAP1 (src kinase associated phosphoprotein 1)

Identifier: GO:0033634
Synonyms: positive regulation of cell-cell adhesion mediated by integrin complex
Parent terms: is a positive regulation of cell-cell adhesion; is a positive regulation of cell adhesion mediated by integrin; is a regulation of cell-cell adhesion mediated by integrin
Regulates: positively regulates cell-cell adhesion mediated by integrin
